Organism: Gallus gallus
Source: Gene Ontology annotations
Aspect: molecular function
Evidence codes: IBA biological aspect of ancestor; IEA electronic annotation

Genes annotated directly (5):
- CD36 (CD36 molecule): enables, IBA; IEA
- LRP6 (LDL receptor related protein 6): enables, IEA
- LRP1B (LDL receptor related protein 1B): enables, IBA
- STAB1 (stabilin 1): enables, IEA
- STAB2 (stabilin 2): enables, IBA; IEA

GO term: low-density lipoprotein particle receptor activity
Combining with a low-density lipoprotein particle and delivering the low-density lipoprotein particle into the cell via endocytosis.
Identifier: GO:0005041
Synonyms: LDL receptor; LDLR activity
Parent terms: is a lipoprotein particle receptor activity
